# FYPO:0010086

Organism: Schizosaccharomyces pombe
Source: PomBase single-locus phenotype annotations

Genes whose perturbation gives this phenotype (1):
- tgs1 (RNA methyltransferase Tgs1): tgs1-G154D (amino_acid_mutation, Not assayed or wild type, Enzyme assay data) PMID:42420319

Identifier: FYPO:0010086
